# PMC6138639-41467 2018 6247 MOESM5 ESM.xlsx-S2 7 ChIP-seq RNA-seq Overlaps-49 Common Elements In ZZZ3 Bound And shZZZ3 Up Genes

Organism: Homo sapiens
Source: Enrichr library Rummagene signatures
Set type: gene sets mined from supplementary tables of open-access papers
Resource: https://rummagene.com/

Labelled up (50):
AAR2, ANKRD40, APOE, CEACAM19, COMMD2, DCAF10, DRC9, EDRF1, EFCAB7, EIF4E2, EXD2, FANK1, FBXL15, GBP1, GBP2, GBP3, H2AC4, H2AC8, INTS14, ITPKC, LRRC8A, LSR, MDGA1, MED23, PANK2,
PDXK, PHF21A, PTPN21, RESF1, SAR1B, SEMA3A, SERTAD1, SLC39A13, SNX16, SPAG8, SPATA6L, STX6, TATDN3, TDP2, TECPR2, TMEM242, TMEM91, TP53INP2, TRIP4, TTC23L, USP30, VPS39, WARS1, ZER1, ZNF770

Study: PMC6138639
